SKI (SKI proto-oncogene) (part 5 of 5)
Homo sapiens, GTRD 20.06

Method: at least one ChIP-seq meta-cluster of the factor in the promoter, -1000 to +100 bp from the transcription start site

Bound genes, continued:
SCUBE1-AS1, SCYL1, SCYL2, SCYL3, SDAD1, SDAD1P1, SDC1, SDC2, SDCBP, SDCBP2, SDCCAG8, SDE2, SDF2, SDF4, SDHAF1, SDHAF2, SDHAF3, SDHAP1, SDHAP3, SDHAP4, SDHB, SDHC, SDK1, SDK2, SDS,
SDSL, SEC11A, SEC11C, SEC13, SEC14L1, SEC14L2, SEC16A, SEC1P, SEC22B, SEC22C, SEC23A, SEC23A-AS1, SEC23B, SEC23IP, SEC24A, SEC24B, SEC24B-AS1, SEC24C, SEC31A, SEC61A1, SEC61A2, SEC61B, SEC62, SEC63, SECISBP2L,
SECTM1, SEH1L, SEL1L3, SELENBP1, SELENOF, SELENOM, SELENOS, SELENOT, SELL, SELPLG, SEMA3A, SEMA3B, SEMA3C, SEMA3D, SEMA3G, SEMA4A, SEMA4B, SEMA4C, SEMA4D, SEMA5B, SEMA6A-AS1, SEMA7A, SENCR, SENP1, SENP2,
SENP3, SENP5, SENP6, SENP7, SEPSECS, SEPTIN1, SEPTIN11, SEPTIN2, SEPTIN3, SEPTIN5, SEPTIN7, SEPTIN7-DT, SEPTIN9, SERBP1, SERF2, SERINC3, SERINC4, SERINC5, SERP1, SERPINA1, SERPINA11, SERPINB1, SERPINB2, SERPINB6, SERPINB8,
SERPINB9, SERPINE1, SERPINE2, SERPINF1, SERPINF2, SERPINI1, SERTAD2, SERTAD3, SERTAD3-AS1, SESN1, SESN2, SESN3, SESTD1, SET, SETBP1, SETBP1-DT, SETD1A, SETD1B, SETD2, SETD3, SETD5, SETD6, SETD9, SETDB1, SETDB2,
SETMAR, SEZ6, SEZ6L, SEZ6L2, SF3A1, SF3A2, SF3A3, SF3B2, SF3B5, SF3B6, SFI1, SFMBT1, SFPQ, SFR1, SFSWAP, SFT2D1, SFT2D2, SFTA2, SFTPD, SFXN1, SFXN2, SGCB, SGCE, SGF29, SGK1,
SGK2, SGK3, SGMS1, SGO1, SGO2, SGPL1, SGPP1, SGSH, SGSM1, SGTA, SGTB, SH2B1, SH2B2, SH2B3, SH2D2A, SH2D3C, SH2D6, SH2D7, SH3BGR, SH3BGRL2, SH3BGRL3, SH3BP1, SH3BP2, SH3BP4, SH3BP5,
SH3BP5L, SH3D19, SH3GL1, SH3GLB2, SH3KBP1, SH3RF1, SH3TC1, SH3YL1, SHANK2, SHARPIN, SHB, SHBG, SHC1, SHCBP1, SHF, SHFL, SHISA5, SHKBP1, SHLD2, SHLD3, SHOC2, SHOX2, SHPRH, SHQ1, SHROOM1,
SIAH1, SIDT2, SIGIRR, SIGLEC10, SIGLEC14, SIGLEC15, SIGLEC17P, SIGLEC5, SIGLEC6, SIGLECL1, SIGMAR1, SIK2, SIK3, SIKE1, SIL1, SIMC1, SIN3A, SIN3B, SINHCAF, SIPA1, SIPA1L1, SIPA1L3, SIRAL1, SIRAL2, SIRPA,
SIRPB1, SIRPB2, SIRPB3P, SIRPG, SIRPG-AS1, SIRT1, SIRT3, SIRT4, SIRT6, SIRT7, SIVA1, SIX5, SKA1, SKA3, SKAP2, SKI, SKIC2, SKIC8, SKIDA1, SKIL, SKOR1, SKP1, SKP2, SLA, SLA2,
SLAIN1, SLAIN2, SLAMF7, SLBP, SLC11A2, SLC12A2, SLC12A2-DT, SLC12A5, SLC12A5-AS1, SLC12A6, SLC12A8, SLC12A9, SLC12A9-AS1, SLC13A3, SLC13A5, SLC14A1, SLC14A2, SLC15A3, SLC15A4, SLC16A1, SLC16A10, SLC16A14, SLC16A3, SLC16A5, SLC16A6,
SLC16A7, SLC16A9, SLC17A9, SLC19A1, SLC19A2, SLC1A3, SLC1A4, SLC1A5, SLC20A1, SLC22A11, SLC22A15, SLC22A16, SLC22A4, SLC22A5, SLC23A2, SLC24A1, SLC25A1, SLC25A10, SLC25A12, SLC25A13, SLC25A15, SLC25A16, SLC25A19, SLC25A20, SLC25A22,
SLC25A23, SLC25A24, SLC25A25, SLC25A28, SLC25A29, SLC25A32, SLC25A33, SLC25A35, SLC25A36, SLC25A37, SLC25A38, SLC25A39, SLC25A40, SLC25A42, SLC25A45, SLC25A5, SLC25A5-AS1, SLC25A51, SLC25A53, SLC25A6, SLC26A10P, SLC26A11, SLC26A2, SLC26A9, SLC27A1,
SLC27A3, SLC27A4, SLC27A5, SLC27A6, SLC29A1, SLC29A2, SLC29A3, SLC2A1, SLC2A1-DT, SLC2A11, SLC2A14, SLC2A3, SLC2A4, SLC2A4RG, SLC2A5, SLC2A9-AS1, SLC30A1, SLC30A5, SLC30A6, SLC30A6-DT, SLC30A7, SLC30A9, SLC31A1, SLC31A2, SLC33A1,
SLC33A2, SLC35A1, SLC35A3, SLC35A5, SLC35B1, SLC35B2, SLC35B3, SLC35C1, SLC35D1, SLC35D4, SLC35E1, SLC35E2B, SLC35E3, SLC35E4, SLC35F2, SLC35F5, SLC35G1, SLC35H1, SLC36A1, SLC37A1, SLC37A2, SLC37A4, SLC38A1, SLC38A10, SLC38A2,
SLC38A2-AS1, SLC38A4-AS1, SLC38A5, SLC38A6, SLC38A7, SLC39A1, SLC39A10, SLC39A11, SLC39A13, SLC39A3, SLC39A6, SLC39A7, SLC39A8, SLC3A2, SLC41A2, SLC41A3, SLC41A3-AS1, SLC43A1, SLC44A1, SLC44A4, SLC45A4, SLC46A1, SLC48A1, SLC49A4, SLC4A11,
SLC4A1AP, SLC4A2, SLC4A7, SLC50A1, SLC51A, SLC51B, SLC52A2, SLC5A3, SLC60A1, SLC60A2, SLC60A2-DT, SLC66A1, SLC66A2, SLC67A1, SLC67A2, SLC6A12, SLC6A6, SLC6A9, SLC71A1, SLC71A2, SLC75A1, SLC7A11, SLC7A5, SLC7A5P1, SLC7A6,
SLC7A7, SLC7A8, SLC8B1, SLC9A1, SLC9A3-OT1, SLC9A5, SLC9A6, SLC9A7, SLC9A8, SLC9B1, SLC9B2, SLC9D1, SLCO2B1, SLCO3A1, SLCO4A1, SLCO4C1, SLF2, SLFN11, SLFN12, SLFN13, SLFN5, SLIT3, SLK, SLMAP, SLPI,
SLTM, SLX4, SLX9, SMAD1, SMAD2, SMAD3, SMAD3-AS1, SMAD4, SMAD5, SMAD6, SMAD7, SMAD9, SMAP1, SMAP2, SMARCA2, SMARCA4, SMARCA5, SMARCAD1, SMARCAD1-DT, SMARCAL1, SMARCC2, SMARCD1, SMARCD2, SMARCD3, SMARCE1,
SMC1A, SMC2, SMC3, SMC6, SMCHD1, SMCO4, SMDT1, SMG1, SMG1P1, SMG1P3, SMG5, SMG6, SMG7, SMG7-AS1, SMG8, SMG9, SMIM10L1, SMIM12, SMIM13, SMIM14, SMIM14-DT, SMIM15, SMIM2-AS1, SMIM20, SMIM24,
SMIM26, SMIM29, SMIM30, SMIM35, SMIM5, SMOX, SMPD1, SMPD2, SMPD3, SMPD4, SMPD4BP, SMPDL3B, SMS, SMTN, SMU1, SMURF1, SMURF2, SMYD2, SMYD5, SNAI1, SNAP23, SNAP29, SNAP47, SNAPC2, SNAPC3,
SNAPC4, SNAPC5, SNAPIN, SNCAIP, SNF8, SNHG1, SNHG11, SNHG12, SNHG17, SNHG19, SNHG20, SNHG25, SNHG28, SNHG31, SNHG32, SNHG33, SNHG5, SNHG7, SNHG8, SNORA14B, SNORA16A, SNORA21, SNORA24, SNORA26, SNORA48,
SNORA50C, SNORA60, SNORA74C-1, SNORD104, SNORD118, SNORD12C, SNORD13, SNORD15A, SNORD25, SNORD26, SNORD3J, SNORD42B, SNORD43, SNORD45C, SNORD48, SNORD54, SNORD55, SNORD58B, SNORD59A, SNORD60, SNORD84, SNRK, SNRNP200, SNRNP25, SNRNP27,
SNRNP35, SNRNP40, SNRPA1, SNRPA1-DT, SNRPB, SNRPB2, SNRPC, SNRPD1, SNRPD3, SNRPE, SNRPF, SNRPF-DT, SNRPG, SNRPN, SNTB1, SNTB2, SNTG1, SNU13, SNUPN, SNURF, SNX1, SNX10, SNX10-AS1, SNX12, SNX13,
SNX14, SNX15, SNX16, SNX18, SNX25, SNX25P1, SNX27, SNX29, SNX3, SNX30, SNX30-DT, SNX33, SNX5, SNX7, SNX8, SNX9, SOAT1, SOBP, SOCS2, SOCS2-AS1, SOCS3, SOCS3-DT, SOCS4, SOCS5, SOCS6,
SOCS7, SOD1, SOD2, SON, SORBS3, SORD2P, SORL1, SORL1-AS1, SORT1, SOS1, SOS2, SOWAHD, SOX12, SOX13, SOX18, SOX2-OT, SP1, SP100, SP110, SP140, SP140L, SP3, SP4, SP5, SP7,
SPACA6, SPACA9, SPAG1, SPAG17, SPAG5, SPAG7, SPAG8, SPAG9, SPART, SPAST, SPATA1, SPATA13, SPATA17, SPATA20, SPATA2L, SPATA4, SPATA41, SPATA6L, SPATA7, SPATC1, SPATC1L, SPATS2, SPCS1, SPCS2, SPCS3-AS1,
SPECC1, SPECC1-DT, SPECC1L, SPECC1L-ADORA2A, SPEF2, SPEN, SPESP1, SPG21, SPHK1, SPHK2, SPI1, SPICE1, SPIDR, SPIN1, SPIN2B, SPIN4, SPINDOC, SPINT1, SPINT1-AS1, SPINT2, SPIRE1, SPIRE2, SPMIP4, SPN, SPNS1,
SPNS2, SPNS3, SPOCD1, SPOCK1, SPOCK2, SPON2, SPOP, SPOPL, SPP1, SPPL2A, SPPL2B, SPPL3, SPR, SPRED1, SPRED2, SPRING1, SPRTN, SPRY1, SPRY2, SPRY4, SPRYD3, SPRYD4, SPRYD7, SPSB1, SPSB3,
SPTAN1, SPTB, SPTBN1, SPTBN4, SPTBN5, SPTLC1, SPTLC2, SPTSSB, SPTY2D1, SQLE, SQLE-DT, SQOR, SQSTM1, SRA1, SRBD1, SRC, SRCAP, SRCAP-AS1, SRCIN1, SRD5A1, SRD5A3, SREBF1, SREBF2, SRF, SRFBP1,
SRGAP1, SRGAP2C, SRGAP3, SRGN, SRI, SRM, SRP14, SRP14-DT, SRP54, SRP68, SRP72, SRP72P2, SRP9, SRPK1, SRPK2, SRR, SRRD, SRRM1, SRRM2, SRRM2-AS1, SRRM3, SRRM5, SRRT, SRSF10, SRSF11,
SRSF2, SRSF3, SRSF4, SRSF5, SRSF6, SRSF7, SRSF8, SRSF9, SRXN1, SS18, SS18L1, SS18L2, SSB, SSBP1, SSBP2, SSBP4, SSC4D, SSC5D, SSH1, SSH2, SSH3, SSNA1, SSR1, SSR3, SSR4P1,
SSRP1, SSTR5, SSTR5-AS1, SSU72, SSU72-AS1, SSUH2, SSX2IP, ST13, ST3GAL1, ST3GAL2, ST3GAL4, ST3GAL5, ST3GAL6, ST6GAL1, ST6GALNAC4, ST6GALNAC6, ST7-OT4, ST7L, ST8SIA1, STAB1, STAC, STAG2, STAG3L3, STAG3L5P, STAM2,
STAP1, STAR, STARD10, STARD3, STARD4, STARD6, STARD7, STAT1, STAT2, STAT3, STAT4-AS1, STAT5A, STAT5B, STAT6, STAU1, STAU2, STAU2-AS1, STBD1, STC2, STEAP1, STEAP2, STEAP2-AS1, STEAP4, STEEP1, STIL,
STIM1, STIM1-AS1, STIM2, STIM2-AS1, STIMATE, STIMATE-MUSTN1, STING1, STIP1, STK10, STK11, STK11IP, STK16, STK17A, STK17B, STK24, STK25, STK26, STK32C, STK33, STK35, STK36, STK38, STK38L, STK4, STK4-DT,
STK40, STKLD1, STMN1, STMN3, STMP1, STN1, STOM, STOML1, STOML2, STON2, STOX1, STPG1, STRADA, STRBP, STRIP1, STRIP2, STRN, STRN4, STT3B, STUM, STX10, STX11, STX16, STX16-NPEPL1, STX18,
STX18-AS1, STX3, STX4, STX5, STX5-DT, STX6, STX7, STX8, STXBP1, STXBP2, STXBP3, STXBP5, STXBP5-AS1, STYK1, STYX, STYXL1, SUB1, SUCO, SUDS3, SUFU, SUGCT, SUGP1, SUGP2, SUGT1P1, SUGT1P3,
SULT1C2, SULT6B1, SUMO1, SUMO2, SUN2, SUPT16H, SUPT20H, SUPT3H, SUPT4H1, SUPT5H, SUPT6H, SUPT7L, SUPV3L1, SURF1, SURF4, SUSD1, SUSD4, SUSD6, SUV39H1, SUV39H2, SUZ12, SVBP, SVIL, SVIP, SVOP,
SVOPL, SWAP70, SWSAP1, SYAP1, SYBU, SYCE2, SYCE3, SYDE2, SYF2, SYK, SYMPK, SYN1, SYN3, SYNCRIP, SYNE1, SYNE3-AS1, SYNGAP1, SYNGR1, SYNGR2, SYNGR4, SYNJ1, SYNJ2, SYNM, SYNPO, SYNRG,
SYP, SYPL1, SYS1, SYS1-DBNDD2, SYT1, SYT11, SYT17, SYT7, SYT8, SYT9-AS1, SYTL1, SYTL3, SYVN1, SZRD1, TAB1, TAB2, TACC1, TACC3, TACO1, TACR1-AS1, TADA1, TADA2A, TADA2B, TADA3, TAF1,
TAF10, TAF11, TAF12, TAF15, TAF1A, TAF1A-AS1, TAF1B, TAF1C, TAF2, TAF4, TAF4B, TAF5, TAF5L, TAF6L, TAF8, TAF9, TAF9B, TAFA2, TAFAZZIN, TAGAP, TAGLN2, TAL1, TALDO1, TAMALIN, TAMM41,
TANGO6, TAOK1, TAOK2, TAOK3, TAP1, TAP2, TAPBP, TAPT1, TAPT1-AS1, TARBP2, TARDBP, TARS1, TARS2, TARS3, TAS1R1, TASOR, TASOR2, TATDN1, TATDN2, TATDN3, TAX1BP1, TAX1BP1-AS1, TBC1D1, TBC1D10A, TBC1D10B,
TBC1D10C, TBC1D13, TBC1D14, TBC1D15, TBC1D16, TBC1D19, TBC1D2, TBC1D20, TBC1D22A, TBC1D24, TBC1D25, TBC1D2B, TBC1D30, TBC1D4, TBC1D5, TBC1D8, TBC1D8-AS1, TBC1D8B, TBC1D9, TBC1D9B, TBCB, TBCC, TBCCD1, TBCEL, TBK1,
TBKBP1, TBL1X, TBL1XR1, TBL3, TBP, TBPL1, TBX10, TBX15, TBX3, TBX6, TBXAS1, TCAF1, TCEA1, TCEA2, TCEANC, TCEANC2, TCERG1, TCF12, TCF3, TCF4, TCF7, TCF7L2, TCFL5, TCHP, TCIRG1,
TCN1, TCN2, TCP11L2, TCTN1, TCTN3, TDG, TDP1, TDP2, TDRD3, TDRD7, TDRKH, TDRKH-AS1, TEAD1, TEAD3, TEAD4, TECPR1, TECPR2, TEDC1, TEDC2, TEF, TEFM, TEN1, TEN1-CDK3, TENM3, TENT2,
TENT4A, TENT5A, TENT5C, TENT5C-DT, TEP1, TEPSIN, TERF2, TERT, TES, TESC, TESK2, TESMIN, TESPA1, TET1, TET2, TET3, TEX10, TEX14, TEX2, TEX22, TEX261, TEX264, TEX30, TEX38, TEX48,
TEX9, TF, TFAM, TFAP2A, TFAP4, TFB2M, TFCP2, TFDP1, TFDP2, TFE3, TFEB, TFF3, TFIP11, TFIP11-DT, TFR2, TFRC, TGDS, TGFA, TGFB1, TGFB2, TGFBI, TGFBR1, TGFBR2, TGFBR3, TGFBR3L,
TGFBRAP1, TGIF1, TGIF2, TGIF2-RAB5IF, TGM2, TGM5, TGOLN2, THADA, THAP12, THAP3, THAP6, THAP7, THAP7-AS1, THAP8, THBS1, THBS3, THBS3-AS1, THEM4, THEM6, THG1L, THOC1, THOC5, THOC6, THOC7, THOP1,
THRAP3, THRB, THSD4, THUMPD1, THUMPD3, THUMPD3-AS1, THYN1, TIA1, TIAL1, TIFA, TIGAR, TIGD1, TIGD2, TIGD6, TIMCC, TIMM10, TIMM10B, TIMM13, TIMM17A, TIMM21, TIMM29, TIMM44, TIMM50, TIMMDC1, TIMP1,
TIMP2, TINAGL1, TINF2, TIPARP, TIPE1, TIPE2, TIPIN, TIRAP, TJAP1, TJP3, TK1, TK2, TKFC, TKT, TLCD1, TLCD3B, TLCD4, TLCD4-RWDD3, TLDC2, TLE1, TLE3, TLE4, TLK1, TLK2, TLL1,
TLL2, TLN1, TLN2, TLNRD1, TLR1, TLR4, TLR5, TLR6, TLR9, TM2D1, TM2D2, TM2D3, TM4SF1, TM4SF1-AS1, TM4SF19, TM4SF19-AS1, TM6SF1, TM7SF2, TM7SF3, TM9SF1, TM9SF2, TM9SF3, TMA16, TMA7, TMA7B,
TMBIM1, TMBIM4, TMBIM6, TMC4, TMC6, TMC7, TMC8, TMCC1, TMCC1-DT, TMCC2, TMCC3, TMCO1, TMCO6, TMED10, TMED2, TMED3, TMED5, TMED7, TMED7-TICAM2, TMED9, TMEFF1, TMEM101, TMEM105, TMEM106B, TMEM106C,
TMEM11, TMEM11-DT, TMEM117, TMEM120A, TMEM120B, TMEM121, TMEM123, TMEM123-DT, TMEM126A, TMEM127, TMEM129, TMEM130, TMEM131L, TMEM134, TMEM135, TMEM138, TMEM143, TMEM144, TMEM147, TMEM147-AS1, TMEM14A, TMEM14C, TMEM150A, TMEM150B, TMEM154,
TMEM156, TMEM161A, TMEM161B, TMEM161B-DT, TMEM168, TMEM169, TMEM170A, TMEM170B, TMEM175, TMEM177, TMEM179B, TMEM18, TMEM182, TMEM184A, TMEM184B, TMEM187, TMEM198, TMEM201, TMEM203, TMEM205, TMEM208, TMEM214, TMEM216, TMEM220, TMEM222,
TMEM223, TMEM230, TMEM234, TMEM237, TMEM242, TMEM243, TMEM245, TMEM248, TMEM250, TMEM253, TMEM255A, TMEM255B, TMEM259, TMEM266, TMEM267, TMEM268, TMEM30A-DT, TMEM33, TMEM35B, TMEM37, TMEM38B, TMEM39A, TMEM39B, TMEM41A, TMEM41B,
TMEM44, TMEM50B, TMEM51, TMEM51-AS1, TMEM52B, TMEM59, TMEM60, TMEM62, TMEM63A, TMEM63B, TMEM65, TMEM69, TMEM70, TMEM71, TMEM74, TMEM79, TMEM80, TMEM82, TMEM86A, TMEM87A, TMEM87B, TMEM9, TMEM91, TMEM9B, TMIGD3,
TMLHE, TMOD1, TMOD3, TMPO, TMPO-AS1, TMPPE, TMPRSS6, TMPRSS9, TMSB10, TMSB4X, TMSB4XP4, TMT1A, TMTC2, TMTC4, TMUB1, TMUB2, TMX1, TMX3, TMX4, TNC, TNF, TNFAIP2, TNFAIP3, TNFRSF10A, TNFRSF10A-DT,
TNFRSF10B, TNFRSF10B-AS1, TNFRSF11A, TNFRSF12A, TNFRSF14, TNFRSF19, TNFRSF1A, TNFRSF21, TNFRSF4, TNFRSF8, TNFRSF9, TNFSF13, TNFSF13B, TNFSF14, TNFSF4, TNFSF9, TNIK, TNIP1, TNIP2, TNK2, TNKS2, TNKS2-DT, TNNI2, TNNT1, TNPO1,
TNPO2, TNRC18, TNRC6A, TNRC6B, TNRC6C, TNRC6C-AS1, TNS1, TNS2, TNS2-AS1, TNS3, TOB1, TOB1-AS1, TOB2, TOE1, TOGARAM1, TOLLIP, TOLLIP-DT, TOM1, TOM1L2, TOMM20, TOMM20L, TOMM22, TOMM34, TOMM5, TOMM6,
TOP1, TOP2B, TOP3B, TOPBP1, TOR1A, TOR1AIP1, TOR1AIP2, TOR2A, TOR3A, TOR4A, TOX, TOX-DT, TOX4, TP53, TP53BP1, TP53BP2, TP53I13, TP53I3, TP53INP1, TP53INP2, TP53RK, TP53TG5, TPBG, TPCN1, TPD52,
TPD52L2, TPGS1, TPGS2, TPI1, TPK1, TPM1, TPM3, TPM4, TPMT, TPP1, TPP2, TPPP2, TPRA1, TPRG1, TPRG1L, TPRKB, TPRN, TPST1, TPST2, TPT1, TPTE2-AS1, TPTEP1, TRA2A, TRA2B, TRABD,
TRABD2B, TRAC, TRADD, TRAF1, TRAF3, TRAF3IP2, TRAF3IP2-AS1, TRAF3IP3, TRAF4, TRAF6, TRAF7, TRAFD1, TRAIP, TRAJ10, TRAJ30, TRAJ53, TRAJ54, TRAJ55, TRAJ6, TRAJ7, TRAK1, TRAM1, TRAM2, TRAM2-AS1, TRANK1,
TRAP1, TRAPPC1, TRAPPC10, TRAPPC11, TRAPPC12, TRAPPC13, TRAPPC14, TRAPPC2, TRAPPC2L, TRAPPC3, TRAPPC4, TRAPPC5, TRAPPC6B, TRAPPC8, TRAV10, TRAV36DV7, TRBC2, TRBV12-5, TRBV13, TRBV14, TRBV25-1, TRBV27, TRBV6-6, TRBV7-3, TRBV8-1,
TRCR1, TRD-AS1, TRDD3, TRDMT1, TRDV2, TREM1, TREML2, TREML4, TRERF1, TREX1, TRG-AS1, TRGJP1, TRGV3, TRGV7, TRGV8, TRIAP1, TRIB1, TRIB2, TRIB3, TRIM13, TRIM14, TRIM2, TRIM23, TRIM24, TRIM25,
TRIM26, TRIM27, TRIM28, TRIM29, TRIM36, TRIM37, TRIM38, TRIM39, TRIM4, TRIM41, TRIM44, TRIM46, TRIM47, TRIM50, TRIM52, TRIM56, TRIM58, TRIM6, TRIM6-TRIM34, TRIM65, TRIM67, TRIM69, TRIM74, TRIM8, TRIM9,
TRIOBP, TRIP10, TRIP11, TRIP12, TRIP13, TRIP4, TRIP6, TRMO, TRMT1, TRMT10B, TRMT10C, TRMT11, TRMT112, TRMT13, TRMT2A, TRMT2B, TRMT44, TRMT5, TRMT6, TRMT61A, TRMT61B, TRMU, TRNAU1AP, TRNP1, TRNT1,
TRPC3, TRPC4AP, TRPM2, TRPM4, TRPM7, TRPT1, TRPV2, TRRAP, TRUB1, TRUB2, TSC1, TSC22D2, TSC22D3, TSC22D4, TSEN15, TSEN2, TSEN34, TSEN54, TSFM, TSG101, TSGA10, TSGA10IP, TSHZ1, TSHZ3, TSKU,
TSKU-AS1, TSLIG2, TSLIG3B, TSLIG3C, TSN, TSNARE1, TSNAX, TSNAX-DISC1, TSNAX-DT, TSPAN10, TSPAN14, TSPAN32, TSPAN4, TSPAN5, TSPEAR-AS1, TSPOAP1, TSPOAP1-AS1, TSR2, TSR3, TSSC4, TSSK3, TSSK6, TST, TSTD1, TSTD3,
TTBK2, TTC12, TTC12-DT, TTC14, TTC14-DT, TTC17, TTC19, TTC21A, TTC21B, TTC22, TTC23, TTC23L, TTC23L-AS1, TTC28, TTC28-AS1, TTC3, TTC32, TTC33, TTC38, TTC39A, TTC39C, TTC4, TTC41P, TTC5, TTC7A,
TTC7B, TTC9C, TTF1, TTI1, TTI2, TTK, TTL, TTLL1, TTLL11, TTLL11-IT1, TTLL12, TTLL4, TTLL5, TTLL9, TTPAL, TTR, TTYH2, TTYH3, TUBA1A, TUBA1B, TUBA1C, TUBA3FP, TUBA4A, TUBA4B, TUBA8,
TUBB, TUBB2A, TUBB3, TUBB4B, TUBB8P1, TUBD1, TUBE1, TUBG1, TUBGCP2, TUBGCP3, TUBGCP4, TUBGCP6, TUFM, TULP3, TULP4, TUT1, TUT4, TUT7, TVP23B, TVP23C, TVP23C-CDRT4, TWF1, TWF2, TWF2-DT, TWIST1,
TWSG1, TWSG1-DT, TXN2, TXNDC11, TXNDC12, TXNDC15, TXNDC16, TXNDC17, TXNDC5, TXNDC9, TXNIP, TXNL1, TXNL4A, TXNRD1, TXNRD1-AS1, TXNRD2, TYK2, TYMP, TYMS, TYRO3, TYROBP, TYSND1, TYW3, TYW5, TZMP1,
U2AF1L4, U2AF2, U2SURP, U2SURP-AS1, U47924.2, U62317.1, UAP1, UBA1, UBA2, UBA3, UBA52, UBA7, UBAC1, UBAC2, UBAC2-AS1, UBALD1, UBALD2, UBAP1, UBAP1L, UBAP2, UBAP2L, UBASH3B, UBB, UBC, UBE2A,
UBE2B, UBE2D1, UBE2D2, UBE2D3, UBE2E1, UBE2E3, UBE2F, UBE2F-SCLY, UBE2G1, UBE2G2, UBE2H, UBE2I, UBE2I-AS1, UBE2J1, UBE2J2, UBE2K, UBE2L3, UBE2L5, UBE2L6, UBE2Q1, UBE2Q2, UBE2Q2P1, UBE2R2, UBE2V1, UBE2V1P4,
UBE2V2, UBE2W, UBE2Z, UBE3A, UBE3D, UBE4A, UBE4B, UBIAD1, UBL3, UBL4A, UBL5, UBL7, UBL7-DT, UBN1, UBN2, UBOX5, UBQLN1, UBQLN1-AS1, UBQLN2, UBQLN4, UBR1, UBR3, UBR4, UBR5, UBR7,
UBTD1, UBTF, UBXN1, UBXN10, UBXN10-AS1, UBXN2A, UBXN2B, UBXN4, UBXN6, UBXN7, UCHL3, UCHL5, UCK2, UCKL1, UCN2, UCP2, UEVLD, UFC1, UFD1, UFL1, UFSP1, UGCG, UGGT1, UGGT2, UGP2,
UGT2A3, UGT2B10, UGT2B4, UGT2B7, UHMK1, UHRF1, UHRF2, UIMC1, ULBP1, ULK3, ULK4, UMAD1, UMLILO, UMODL1, UMPS, UNC13D, UNC45A, UNC50, UNC5B, UNC5C, UNC79, UNC93B1, UNKL, UNKL-AS1, UPF1,
UPF2, UPF3A, UPK2, UPP1, UPP2, UQCC1, UQCC5, UQCC6, UQCR10, UQCRC1, UQCRFS1-DT, UQCRH, URB1, URB2, URGCP, URGCP-MRPS24, URM1, UROD, USB1, USE1, USF1, USF2, USH1G, USHBP1, USO1,
USP12, USP13, USP14, USP15, USP16, USP18, USP19, USP2, USP2-AS1, USP20, USP22, USP24, USP25, USP27X, USP27X-DT, USP28, USP3, USP3-AS1, USP30, USP31, USP32, USP33, USP34, USP34-DT, USP36,
USP38, USP38-DT, USP39, USP4, USP41P, USP42, USP45, USP47, USP48, USP49, USP53, USP54, USP6NL, USP7, USP9X, USPL1, UTP14A, UTP18, UTP25, UTP3, UTP4, UTP6, UTRN, UTS2B, UVRAG,
UVSSA, UXS1, VAMP1, VAMP2, VAMP4, VAMP8, VANGL1, VARS1, VARS2, VASP, VAT1, VAV1, VAV2, VAV3, VAV3-AS1, VCAN-AS1, VCF1, VCF2, VCL, VCP, VCPIP1, VCPKMT, VDAC1, VDAC2, VEGFA,
VESTAR, VEZF1, VGF, VGLL4, VILL, VIM, VIM-AS1, VIRMA, VIRMA-DT, VKORC1, VKORC1L1, VLDLR-AS1, VMA12, VMAC, VMP1, VNN3P, VOPP1, VPS11, VPS13B, VPS13B-DT, VPS13C, VPS13D, VPS16, VPS18, VPS25,
VPS26C, VPS28, VPS29, VPS33A, VPS33B, VPS33B-DT, VPS35L, VPS36, VPS37B, VPS37C, VPS37D, VPS39, VPS45, VPS4A, VPS51, VPS52, VPS53, VPS54, VPS72, VPS9D1, VRK1, VRK2, VRTN, VSIG10, VSIG10L,
VSIR, VTA1, VTI1A, VTRNA1-1, VTRNA1-2, VTRNA1-3, VWA5A, VWA7, VWA8, VWA8-AS1, VWCE, VWDE, WAPL-DT, WARS1, WAS, WASH2P, WASHC2A, WASHC2C, WASHC2FP, WASHC4, WASHC5, WASL, WASL-DT, WBP1, WBP2,
WBP4, WDFY1, WDFY2, WDFY3, WDFY3-AS2, WDFY4, WDHD1, WDPCP, WDR11, WDR11-DT, WDR12, WDR18, WDR20, WDR24, WDR25, WDR26, WDR31, WDR35, WDR35-DT, WDR36, WDR37, WDR38, WDR4, WDR41, WDR45,
WDR45B, WDR47, WDR48, WDR5, WDR53, WDR55, WDR5B, WDR6, WDR62, WDR7, WDR70, WDR73, WDR74, WDR76, WDR81, WDR82, WDR83, WDR83OS, WDR87, WDR89, WDR90, WDR91, WDR93, WDTC1, WEE1,
WEE2-AS1, WFDC3, WHR1, WIPF1, WIPF2, WIPI1, WIZ, WNT1, WNT10A, WNT10B, WNT2B, WNT5B, WRAP53, WRAP73, WRNIP1, WSB1, WSB2, WT1-AS, WTAP, WTIP, WWC1, WWC2, WWC2-AS2, WWOX, WWP2,
XBP1, XKR5, XKR7, XKR9, XPC, XPNPEP1, XPNPEP3, XPO1, XPO4, XPO5, XPO6, XPOT, XPOTP1, XRN1, XRN2, XRRA1, XTBD1, XXYLT1, XYLB, XYLT1, YAE1, YAE1-DT, YAF2, YAP1, YAP1-DT,
YARS1, YBEY, YBX1, YBX3, YDJC, YEATS2, YES1, YIF1B, YIPF2, YIPF3, YJU2, YJU2B, YKT6, YLPM1, YME1L1, YOD1, YPEL5, YRDC, YTHDC1, YTHDC2, YTHDF1, YTHDF2, YWHAB, YWHAEP7, YWHAG,
YWHAH, YWHAQ, YWHAZ, YY1, YY1AP1, Y_RNA, Z82244.2, Z83839.2, Z93241.1, Z93930.2, Z93930.3, Z94721.1, Z95114.4, Z97653.1, Z99572.1, ZAR1L, ZBBX, ZBED1, ZBED11, ZBED3-AS1, ZBED4, ZBED5, ZBED5-AS1, ZBED6, ZBED8L,
ZBP1, ZBTB1, ZBTB10, ZBTB11-AS1, ZBTB12, ZBTB14, ZBTB16, ZBTB17, ZBTB18, ZBTB2, ZBTB20, ZBTB20-AS4, ZBTB22, ZBTB24, ZBTB25, ZBTB26, ZBTB35, ZBTB37, ZBTB38, ZBTB39, ZBTB4, ZBTB40, ZBTB44, ZBTB44-DT, ZBTB45,
ZBTB47, ZBTB48, ZBTB7B, ZBTB7C, ZBTB9, ZC2HC1C, ZC3H10, ZC3H11A, ZC3H12A, ZC3H12D, ZC3H13, ZC3H14, ZC3H18, ZC3H3, ZC3H4, ZC3H6, ZC3H7A, ZC3H7B, ZC3H8, ZC3HC1, ZC4H2, ZCCHC10, ZCCHC12, ZCCHC14, ZCCHC17,
ZCCHC2, ZCCHC24, ZCCHC4, ZCCHC8, ZCCHC9, ZCRB1, ZCWPW1, ZCWPW2, ZDHHC1, ZDHHC11, ZDHHC13, ZDHHC14, ZDHHC17, ZDHHC18, ZDHHC2, ZDHHC20, ZDHHC23, ZDHHC3, ZDHHC4, ZDHHC6, ZDHHC7, ZDHHC8BP, ZDHHC9, ZEB1, ZEB2,
ZEB2-AS1, ZER1, ZFAND2A, ZFAND2A-DT, ZFAND2B, ZFAND3, ZFAND3-DT, ZFAND4, ZFAND5, ZFAND6, ZFAS1, ZFHX2, ZFHX3, ZFHX3-AS1, ZFP36, ZFP36L1, ZFP36L2, ZFP62, ZFP64, ZFP90, ZFP91, ZFPL1, ZFPM1, ZFTA, ZFX,
ZFX-AS1, ZFYVE1, ZFYVE16, ZFYVE27, ZFYVE28, ZFYVE9, ZGLP1, ZGPAT, ZHX1, ZKSCAN1, ZKSCAN2, ZKSCAN2-DT, ZKSCAN3, ZKSCAN4, ZKSCAN8, ZMAT1, ZMAT3, ZMAT5, ZMIZ1, ZMIZ1-AS1, ZMIZ2, ZMYM2, ZMYM3, ZMYM4, ZMYM5,
ZMYM6, ZMYND8, ZNF101, ZNF106, ZNF136, ZNF138, ZNF140, ZNF142, ZNF143, ZNF143-AS1, ZNF146, ZNF148, ZNF155, ZNF16, ZNF165, ZNF174, ZNF175, ZNF180, ZNF181, ZNF184, ZNF185, ZNF189, ZNF195, ZNF2, ZNF20,
ZNF200, ZNF207, ZNF212, ZNF217, ZNF219, ZNF221, ZNF223, ZNF224, ZNF225, ZNF225-AS1, ZNF23, ZNF230, ZNF230-DT, ZNF236-DT, ZNF24, ZNF25, ZNF25-DT, ZNF250, ZNF251, ZNF252P, ZNF26, ZNF260, ZNF263, ZNF264, ZNF267,
ZNF268, ZNF271P, ZNF274, ZNF276, ZNF277, ZNF28, ZNF280B, ZNF280C, ZNF280D, ZNF282, ZNF286A, ZNF292, ZNF296, ZNF3, ZNF304, ZNF316, ZNF318, ZNF319, ZNF326, ZNF333, ZNF337, ZNF337-AS1, ZNF33A, ZNF34, ZNF341,
ZNF341-AS1, ZNF343, ZNF35, ZNF354A, ZNF354B, ZNF367, ZNF384, ZNF385A, ZNF391, ZNF394, ZNF395, ZNF396, ZNF397, ZNF398, ZNF407-AS1, ZNF408, ZNF410, ZNF414, ZNF425, ZNF428, ZNF436, ZNF436-AS1, ZNF438, ZNF439, ZNF441,
ZNF443, ZNF444, ZNF445, ZNF449, ZNF451, ZNF460, ZNF48, ZNF486, ZNF488, ZNF490, ZNF496, ZNF497, ZNF500, ZNF501, ZNF503, ZNF503-AS2, ZNF507, ZNF511, ZNF511-PRAP1, ZNF512, ZNF514, ZNF516-DT, ZNF517, ZNF518A, ZNF519,
ZNF521, ZNF529, ZNF529-AS1, ZNF530, ZNF543, ZNF544, ZNF554, ZNF555, ZNF558, ZNF561, ZNF561-AS1, ZNF562, ZNF563, ZNF564, ZNF565, ZNF56P, ZNF574, ZNF575, ZNF576, ZNF579, ZNF580, ZNF581, ZNF584, ZNF589, ZNF592,
ZNF593, ZNF596, ZNF598, ZNF599, ZNF605, ZNF608, ZNF609, ZNF616, ZNF619, ZNF620, ZNF621, ZNF622, ZNF623, ZNF627, ZNF629, ZNF638, ZNF639, ZNF641, ZNF644, ZNF646, ZNF649, ZNF652, ZNF652-AS1, ZNF653, ZNF654,
ZNF655, ZNF664, ZNF668, ZNF670, ZNF670-ZNF695, ZNF672, ZNF675, ZNF687, ZNF687-AS1, ZNF69, ZNF691, ZNF691-DT, ZNF692, ZNF692-DT, ZNF696, ZNF697, ZNF7, ZNF700, ZNF703, ZNF704, ZNF706, ZNF710, ZNF713, ZNF721, ZNF737,
ZNF74, ZNF746, ZNF747, ZNF747-DT, ZNF75D, ZNF76, ZNF766, ZNF767P, ZNF768, ZNF770, ZNF771, ZNF773, ZNF775, ZNF775-AS1, ZNF778, ZNF778-DT, ZNF780A, ZNF783, ZNF786, ZNF787, ZNF789, ZNF79, ZNF791, ZNF8, ZNF8-DT,
ZNF8-ERVK3-1, ZNF800, ZNF821, ZNF827, ZNF83, ZNF830, ZNF839, ZNF84, ZNF84-DT, ZNF843, ZNF844, ZNF852, ZNF853, ZNF860, ZNF878, ZNF892, ZNF92, ZNFX1, ZNHIT1, ZNHIT2, ZNHIT6, ZNRF1, ZNRF2, ZNRF3, ZPLD2P,
ZPR1, ZRANB3, ZRSR2, ZSCAN12, ZSCAN16, ZSCAN16-AS1, ZSCAN20, ZSCAN22, ZSCAN23, ZSCAN25, ZSCAN26, ZSCAN29, ZSCAN30, ZSCAN31, ZSCAN32, ZSCAN9, ZSWIM3, ZSWIM5, ZSWIM6, ZSWIM7, ZSWIM8, ZSWIM9, ZW10, ZXDC, ZYX,
ZZEF1, ZZZ3
